Organism: Homo sapiens
Source: Gene Ontology annotations
Aspect: biological process
Evidence codes: IEA electronic annotation; ISS sequence or structural similarity

Genes annotated directly (5):
- TRIM63 (tripartite motif containing 63): involved in, IEA
- MSTN (myostatin): involved in, IEA
- ASB2 (ankyrin repeat and SOCS box containing 2): involved in, ISS
- CFLAR (CASP8 and FADD like apoptosis regulator): involved in, ISS; IEA
- ACTN3 (actinin alpha 3): involved in, ISS; IEA

GO term: skeletal muscle atrophy
A process, occurring in skeletal muscle, that is characterized by a decrease in protein content, fiber diameter, force production and fatigue resistance in response to different conditions such as starvation, aging and disuse.
Identifier: GO:0014732
Parent terms: is a striated muscle atrophy; is a skeletal muscle adaptation
